skeletal muscle cell differentiation
Danio rerio, FishEnrichr library Phenotype GeneRIF Predicted zscore

Set type: genes predicted for the term from their co-expression with genes already linked to it

Genes (60):
ajuba, amotl2a, aqp3a, arf1, bace2, boc, cdh1, cdt1, cemip2, col18a1a, creb3l2, ctnna1, dvl2, ehd1b, ephb4b, esco2, fam53b, fgfr1a, foxd3, fzd7b, gpc4, gspt1l, hcfc1a, heatr1, id1,
igf2bp1, itgav, itgb3a, kitlga, krt8, lfng, lpp, myh9a, myo5b, ncapd2, ncaph, net1, opn5, otpa, paics, pak2a, panx1a, pard6gb, plod1a, plxnb2a.1, rac1a, rock2a, ror2, ryk, smarca4a,
smo, sst6.1, ttk, uhrf1, vangl2, vclb, wls, yap1, ybx1, znf503
